GOBP_DIACYLGLYCEROL_METABOLIC_PROCESS
Mus musculus, MSigDB 2026.2.Mm, GO biological process

diacylglycerol metabolic process

Exact source: GO:0046339

Members (28):
- Dgkd (diacylglycerol kinase, delta)
- Mogat1 (monoacylglycerol O-acyltransferase 1)
- Pnpla2 (patatin-like phospholipase domain containing 2)
- Plce1 (phospholipase C, epsilon 1)
- Dgkz (diacylglycerol kinase zeta)
- Dgke (diacylglycerol kinase, epsilon)
- Daglb (diacylglycerol lipase, beta)
- Dgkh (diacylglycerol kinase, eta)
- Dgat1 (diacylglycerol O-acyltransferase 1)
- Dagla (diacylglycerol lipase, alpha)
- Avil (advillin)
- Dgkb (diacylglycerol kinase, beta)
- Mogat2 (monoacylglycerol O-acyltransferase 2)
- Pla2g15 (phospholipase A2, group XV)
- Aadac (arylacetamide deacetylase)
- Dgkg (diacylglycerol kinase, gamma)
- Dgat2 (diacylglycerol O-acyltransferase 2)
- Dgka (diacylglycerol kinase, alpha)
- Plpp1 (phospholipid phosphatase 1)
- Gpam (glycerol-3-phosphate acyltransferase, mitochondrial)
- Dgkq (diacylglycerol kinase, theta)
- Apoa2 (apolipoprotein A-II)
- Dgkk (diacylglycerol kinase kappa)
- Lipe (lipase E, hormone sensitive type)
- Plb1 (phospholipase B1)
- Dgki (diacylglycerol kinase, iota)
- Gpat4 (glycerol-3-phosphate acyltransferase 4)
- Pgs1 (phosphatidylglycerophosphate synthase 1)
